Disease: Koilonychia
Species: Homo sapiens
Database: DisGeNET, all sources
UMLS: C0221261
Class: Sign or Symptom

Score 0.1 to 0.3 (14):
- PLCD1 (phospholipase C delta 1)
- EDA (ectodysplasin A)
- ERCC2 (ERCC excision repair 2, TFIIH core complex helicase subunit)
- ERCC3 (ERCC excision repair 3, TFIIH core complex helicase subunit)
- GTF2E2 (general transcription factor IIE subunit 2)
- HOXC13 (homeobox C13)
- HRAS (HRas proto-oncogene, GTPase)
- LMX1B (LIM homeobox transcription factor 1 beta)
- MSX1 (msh homeobox 1)
- TRPS1 (transcriptional repressor GATA binding 1)
- RNF113A (ring finger protein 113A)
- SLURP1 (secreted LY6/PLAUR domain containing 1)
- MPLKIP (M-phase specific PLK1 interacting protein)
- GTF2H5 (general transcription factor IIH subunit 5)
